Organism: Homo sapiens
Source: miEAA, miRTarBase mature

microRNAs (1):
hsa-miR-153-5p

microRNA set: SETD8P1
